base-excision repair, AP site formation via deaminated base removal
Caenorhabditis elegans, Gene Ontology annotations

A base-excision repair, AP site formation process occurring via excision of a deaminated base.

Identifier: GO:0097510
Parent terms: is a base-excision repair, AP site formation
Aspect: biological process
Evidence codes: IBA biological aspect of ancestor

Genes annotated directly (1):
- ung-1 (Uracil-DNA glycosylase): involved in, IBA
